# familial hyperaldosteronism III

Organism: Rattus norvegicus
Source: Rat Genome Database disease ontology annotations
Evidence codes: ISO sequence orthology

A familial hyperaldosteronism characterized by hypertension secondary to massive adrenal mineralocorticoid production that has material basis in heterozygous mutation in the KCNJ5 gene on chromosome 11q24.

Genes annotated directly (1):
- Kcnj5 (potassium inwardly-rectifying channel, subfamily J, member 5): ISO from OMIM; ISO from ClinVar PMID:21311022

Identifier: DOID:0061248
Synonyms: familial hyperaldosteronism type 3; Familial Hyperaldosteronism, Type III; FH3; FH III; HALD3
Parent terms: is a autosomal dominant disease; is a familial hyperaldosteronism
